exocrine pancreas development
Rattus norvegicus, Gene Ontology annotations

The process whose specific outcome is the progression of the exocrine pancreas over time, from its formation to the mature structure. The exocrine pancreas produces and store zymogens of digestive enzymes, such as chymotrypsinogen and trypsinogen in the acinar cells.

Identifier: GO:0031017
Parent terms: is a gland development; part of pancreas development; part of exocrine system development; part of digestive system development
Aspect: biological process
Evidence codes: IDA direct assay; IEA electronic annotation; ISO sequence orthology; ISS sequence or structural similarity

Genes annotated directly (4):
- Srp54a (signal recognition particle 54A): involved in, ISS
- Ptf1a (pancreas associated transcription factor 1a): involved in, IDA PMID:10768861; IEA; ISO
- Nr5a2 (nuclear receptor subfamily 5, group A, member 2): involved in, ISS; ISO
- Wls (Wnt ligand secretion mediator): involved in, IEA; ISO

Genes annotated directly: acts upstream of or within, ISO (7):
- Pdx1 (pancreatic and duodenal homeobox 1)
- Cela1 (chymotrypsin like elastase 1)
- Igf1 (insulin-like growth factor 1)
- Xbp1 (X-box binding protein 1)
- Insr (insulin receptor)
- Igf1r (insulin-like growth factor 1 receptor)
- Igf2 (insulin-like growth factor 2)
